Organism: Homo sapiens
Source: Harmonizome dataset Roadmap Epigenomics Cell and Tissue Gene Expression Profiles
Set type: cell type or tissue
Association: gene-cell type or tissue associations by differential expression of gene across cell types and tissues
Measurement: gene expression by RNA-seq

High expression (566):
XYLT2, CYSTM1, HSDL2-AS1, SMIM11, GFUS, RAB13, GHRL, RNLS, STX12, MPC2, PRDX5, STARD10, UFC1, SLC60A1, PEX7, OAZ1, DNAL4, SPDEF, COA3, MAGIX, GPER1, SH3YL1, SERF2, IFT20, MUC1,
PALM3, GLOD4, BCL7C, MIEN1, PPP1R36, TAX1BP3, CCDC102B, FUNDC1, GLUL, GSTM3, SSNA1, CD2BP2, PPP1R37, CRCP, VTI1B, GPR68, PXMP2, NAA60, TRIR, LAMTOR2, PDIA2, AKR7A3, ATP6V1G1, CCDC107, C9orf152,
TMED6, NMRAL1, MED11, DCXR, APRT, RANGRF, TMEM219, RAB4A, COX16, DUOX2, BCL2L2, POLR2J, SYNJ2BP, TRIM74, CRACR2B, CLCNKA, CHCHD2, HINT2, SMUG1, FMO5, ELOB, ANKRD16, APIP, ELOA, TMEM134,
FAM32A, ACOT8, BIK, JTB, PTP4A3, LSM1, ZNHIT1, MBIP, HSCB, BAD, TRMT1, PTGER3, ZNF552, FAM50A, GRK5, TRAK2, ADAM28, DDT, MECOM, BLOC1S1, PLEKHA6, QTRT1, AUH, C19orf53, HOMER2,
NOPCHAP1, ZNF444, CLDN23, TMEM70, DUSP19, RPP21, TRIM39-RPP21, SGSM3, ELOF1, DAP, OXLD1, PTS, SMIM20, AMACR, NAMPTP1, FAM107B, VPS37C, PHETA1, SLC44A4, RNF7, DYNC1LI2, MYL12B, LMNTD2, REX1BD, MIF,
CDC42BPG, ZNF57, SCAND1, ETV2, C22orf46P, S100P, PPCS, GPRC5C, NUDT22, NOXA1, PTGDR2, ERO1B, PLEKHJ1, EPN1, SIGLEC11, SURF1, R3HCC1, TUT1, SRA1, SAMD13, PHETA2, SH3PXD2A, ANKS3, COPS9, DNAJC4,
HYI, SLC9A2, ASPHD1, BLVRB, C1QTNF3, HMGCL, COX7A2, DEPTOR, C18orf32, NUTM2A, DNAJC17, ARL6IP4, MEA1, LIPH, CARD6, SLC25A5, SHARPIN, FAAP20, CAPN8, BCL2L15, DNAJC25-GNG10, GBGT1, ZNF205, HMOX2, SLC41A2,
MLX, IMPDH1, USE1, CLASRP, DUOXA1, ZBTB42, CMTM4, UQCRQ, ALAD, CASP7, GUK1, C2orf76, GALE, MOCS2, TSR2, COPE, SMIM15, ASPSCR1, GNG10, CCDC159, CCDC149, SCUBE2, NFE2L2, CCDC142, HIGD1A,
BRK1, KLHDC4, LRRC45, ARPC1A, B4GALNT3, SYCE1L, SPATA20, PHC2, PLEKHA4, POLE4, DUOX1, ARHGDIG, TXNRD2, ZNF524, ATG4A, FER1L6, WASH6P, TMEM256, CLTRN, LAMTOR5, PAXX, EIF4EBP3, ADI1, AURKAIP1, RAP1GAP,
RASSF3, DRC12, COMTD1, UQCC3, LAMTOR3, PLEKHH3, GNMT, STK11, TSTD1, EDF1, ASL, PPP1R11, TRAPPC2L, TMSB4X, ARHGEF37, CENPS, SURF2, UBE2Q2, GMDS, NAMPT, CHLSN, COMMD10, DUS1L, ATP5MG, INSC,
PNPLA7, VILL, RNASEH2C, POLR2K, PPDPF, ELAPOR1, NDUFA2, FBXL13, NPIPB15, NECAB3, ARRDC1, CYB5A, RAB27A, TRNP1, NANS, UPRT, GGTLC2, ALDH1A3, NUBP1, PEX2, XTBD1, AZI2, COMMD5, PQBP1, RABEP2,
STRA13, SUCLG2, ANAPC13, HSBP1L1, VAMP8, PSMG2, SEC61B, CHMP3, UQCR11, EPN3, UQCR10, NFU1, ZNF467, PARL, WWC1, ECI2, HCAR1, UBL3, HID1, RASSF7, INO80E, SCOC, U2AF1L4, TMUB1, HDAC8,
CAPS, CCDC12, CHMP2A, COX6B1, IL1R1, TPRN, PTPN11, ADA, GADD45GIP1, FKBPL, TRPT1, C1orf53, DBT, YJU2, LRG1, TFPT, AP3S1, TMEM141, NDUFB7, CCDC9, SGK2, EXOSC1, C19orf18, MT1F, NDUFA6,
DDX39A, BUD31, TSPAN15, MT1E, PEX11G, PIN4, BTBD6, ANTKMT, FAU, OCEL1, TMEM230, ROMO1, CYGB, RND1, SAT1, SLC25A6, EPS8L1, CHCHD5, H3-7, MMEL1, BLOC1S6, LAMTOR4, BPGM, SMIM14, CDPF1,
PRR13, MYL6, RAB20, IFT54, KRTCAP3, RFXANK, EEF1D, TAGLN2, PAM16, MTIF3, TPTE, TRIM41, NME1-NME2, GPT2, KRTCAP2, AKR1A1, GTF3C6, NOSTRIN, COMMD4, IHH, ZNF880, MIB2, SNRNP35, BAG1, SSR4,
ZNF653, CENPB, DNAJC25, GABARAP, CFAP68, DNPH1, COX14, CIAO2A, SVIP, XPA, DYNLT3, STX18, MYRF, SAMD11, AXDND1, RBIS, CIAO3, CBY1, RAB27B, COX5B, ATP5PO, NUTM2D, UBE2Q1, ZNHIT2, PBLD,
ANKRD35, NBPF12, PDE4A, DERL3, TMC5, RGL3, SPHAR, RFK, NDUFA11, ZFPM1, TTC39A, GSTM1, ZNF688, SDCBP2, TAF6L, KIF13B, PNMT, ISCA2, KIF1C, PARK7, NUDT14, ATP5F1D, BCAT2, LMF1, GPR160,
SERGEF, COA6, MICOS10, UNC5CL, CPTP, LLGL2, RRP7A, LAMTOR1, COMMD6, FDX1, KCNQ1, ZNF593, PIM3, MAIP1, EFHD2, GSTM5, TSR3, PLPBP, ASRGL1, TPRKB, NOP53, CFB, TSPAN1, NDUFA8, C4orf33,
GON7, PTRHD1, DHRS4, DGCR6L, SART1, NDUFB6, CKMT2, URB1-DT, MTHFS, CACFD1, ACSL4, BOLA1, CXCL3, HSBP1, TMEM126B, SMOX, LIN37, CYP1B1, IRAG1, MED18, ANO7L1, BOLA2, MED9, FAM89A, NUDT18,
NUTM2B, BOLA2B, RPH3AL, STK16, RHOBTB1, AAMP, CCDC28A, SLC49A3, TSLIG1, PPFIBP2, ENSA, IFT43, IDH2, IFI35, ARRDC4, CALML6, TADA3, SELENBP1, G0S2, ATP5F1E, COMMD8, NDUFB2, FAAH, EMC9, SPR,
NME3, OSBPL7, ITGAE, CREBL2, SEC14L1, NME2, ECHDC3, CTIF, CFAP36, MYL5, HIGD2A, KCNE3, LRRC75B, SNF8, FKBP2, TNIP2, TMEM92, CAPZA2, MTRES1, IER5L, PFDN6, NDOR1, COX8A, PNKP, FAM174B,
CRYBG3, MYRIP, RSAD1, TP53RK, ANAPC16, FAM149A, MGMT, RAB40B, GALNT4, VCF2, TBC1D14, BOLA3, AIDA, SERTAD1, SACK1E, RSPH3, COX4I1, CTNNBL1, SLC25A4, SH3BGRL2, SNX24, ECI1, FBXO6, MCTS1, ZNF576,
NDUFS8, FBXO8, NAXD, FSCN2, FIS1, SNUPN, NFKBIB, POC1B-GALNT4, HDDC2, STX8, TLE5, TMEM54, GPT, GATC, MED8, PTPA

Low expression (795):
GNRH1, RDH16, SLC10A5, SLC39A10, BLTP1, H2BC8, TMEM185A, OXTR, LRIG2, SLC60A2, ZNF543, DNAJC16, NOXRED1, EBLN2, STIM2, VAMP1, GUCA1B, RAPGEF6, FAM156B, YY2, SKOR1, SYT15, ZNF519, DYNLT2, USP6,
SSC4D, EPG5, VN1R1, CMTR1, LINC02210, RNPC3, RAD52, PHTF2, DNHD1, MARCHF6, KIDINS220, ZNF318, RBM12B, NTN5, LMTK2, CNTNAP3, UCN, SHPRH, XPR1, INO80D, MBLAC2, NR2C1, GAPVD1, GPR75, ZNF772,
NPIPB7, TNRC6B, UBE4A, CNNM4, UBN2, KCND1, CNBD2, ZNF251, ZNF221, TMEM67, ZNF782, L3MBTL1, BTN2A2, AGAP4, PDPR, GAPDHS, USP30, KMT2A, TEX12, ULK4P1, AFF2, CCDC144A, SYNGR3, ZDHHC17, ODF2L,
GPATCH8, ATP11A, INTS3, POGZ, BTAF1, HSFX1, GPR156, DGKE, RTTN, SLC12A6, ZNF724, SLC4A7, EDRF1, CELF1, ZCCHC2, POGLUT1, UCP3, TTC14, TMEM245, PGAP1, MYSM1, MFSD8, GPATCH1, FAM156A, ZNF530,
RGPD1, WDR27, TMEM68, HPX, CLCN6, ARHGEF7, ZNF304, ELOVL5, BPNT2, TMEM221, ZNF594, RALGAPB, MDC1, OTUD3, FAM186B, UBA6, FAF2, OTUD4, ZNF607, SEPTIN7P9, MATN1, SON, NKTR, AGAP7P, LMLN,
CDS2, CDK13, ATG9A, TVP23C, FRYL, FNBP4, ZGRF1, CEP192, TMOD4, SLC26A2, EPM2AIP1, MED23, ZBTB25, NFAT5, C8orf44, WSB1, CLASP2, TECTA, PCNX4, MYO15A, VPS13A, OGT, SCN11A, IBA57-DT, ZNF814,
SLC9A6, CCDC14, ACAD11, BICD1, ST7L, ZNF891, ZNF284, RIC8B, LATS1, NUDT17, ZNF292, SLCO5A1, HIVEP1, PCYOX1L, PUM1, SLC2A13, ANKLE2, ATP2C1, PHEX, KIAA1328, AGAP6, SLC15A4, RAB3GAP2, ZNF354B, PKD1L1,
ZBTB40, EFCAB8, TIGD4, MED14, FANCM, SCAI, LCLAT1, MICAL3, SLC16A13, BIRC6, AKAP11, MGA, C1orf220, DAGLB, PIK3R4, ANGEL1, STRIP1, SLX4IP, TRPC1, AKAP6, SOX30, ADAM22, ADAM17, GPAM, GDPD5,
NKRF, HFM1, UBR4, ZNF416, FAM217B, TAS2R5, ZNF169, VPS13C, RALGAPA1, PRR14L, ZNF70, VPS13B, ZNF497, PRPF8, DDX24, ZBTB11, MTDH, ATP2B4, RNF169, HELZ, INTS2, LNPK, TRRAP, OSGEPL1, QSOX2,
NUP210L, H4C5, ZCCHC8, BNIPL, RBM44, SAXO2, POLR3A, ARID2, TMEM231, ABCB7, DND1, NFATC3, HMBOX1, ZNF215, PRSS53, PTDSS1, TMEM209, KIAA0586, DISP1, SACS, RFT1, APC, UBR3, PPP1R15B, ZNF529,
RICTOR, ZNF714, CCNL1, RNF111, ESYT1, RTN4, DNA2, KHDC4, ZIK1, NT5DC3, KCNIP2, ZNF154, IARS2, ZNF671, SCAMP3, CNOT4, ABCB4, RGPD5, DNAJB14, KIF27, POU2F1, ATM, ZNF26, SETD5, ATP7A,
RPP38-DT, SLC9A5, RMDN2, SEC24B, NPHP3, ZNF449, ZNF786, GEMIN5, COL11A2, URB1, PAQR3, SLC7A9, TAS1R3, NPTX1, DISP3, MIGA1, DIDO1, TNRC6A, NOCT, ZBTB43, ZC3H6, CRKL, ZNF514, PAN3, ZNF419,
RABL2A, SLX4, ZNF551, YTHDC2, TCERG1, C11orf65, LRCH3, SEC61A2, ATXN2, ZFAT, PAXBP1, TMEM106B, NOL9, CHST6, ZNF418, ANKLE1, NDST2, POMT1, GLG1, THSD1, NLGN3, TMEM185B, TTBK2, CCDC144CP, CRHR1,
NHLH1, TMEM260, EXOG, SMG1, EMSY, CDON, CEP97, CHML, SCN8A, HEATR6, ADCY3, ANAPC1, BEST4, ZNF233, COL25A1, KDM4D, ZNF776, ZDHHC21, SPTAN1, PTPRA, ZBTB49, SLF1, KCNAB3, LY6G5B, MSS51,
LIG3, TMEM131, ABCB10, HSD17B13, ATP2A1, ZNF483, KCNJ14, ELOVL4, DIP2A, SPG11, LRRC8C, PRPF3, RFX7, DMXL1, LSG1, TNPO2, TIAL1, KIF1B, ZBTB5, ZNF773, ANKRD36, ALG11, TTC34, MSANTD2, INE1,
NSMCE3, DCP1A, MACF1, AGAP5, SUGP2, ZNF578, GPR107, FLACC1, IKZF2, KCNRG, ESR2, EPHB1, TBC1D32, SLC5A6, ZNF264, TNKS, SLC7A6, EMC1, ASXL1, CPOX, FIBCD1, BEAN1, SCML2, SLC10A4, ATP2B1,
PKN2, GPATCH2L, DNAH2, ZNF236, SETX, UBIAD1, INPP4A, PRDM15, LINS1, SASS6, ZNF175, RGPD2, LARP1, SPRED3, GON4L, ADAM10, TPCN1, TRIM13, SNRNP200, GPC2, PEX12, PHAF1, ZNF222, RFPL3S, ZNF490,
ZFC3H1, EWSR1, ZNF623, CEP152, LCOR, CNNM2, INTS6L, FBXL2, SAMD8, BACH2, NPHP4, ZNG1C, CCDC93, DCAF4L1, CBFA2T2, ZNF460, DDX31, TSC1, AGPAT4, USP42, KNTC1, MFAP3, NUP133, PCNX1, TSSK3,
FAM234B, TRIM66, ZNF81, SYCP3, CPLANE1, RPRD2, RGPD3, USP49, NR2C2, ZNF365, POFUT2, USP37, NAA25, MTMR9, FBXO43, TMEM201, FAM76B, DCAF16, SMC6, MLLT10, MYO16, AMY2B, XKRX, ZMYM3, KAT7,
TUT4, ICE1, WDR59, BMPR2, TMEM135, LRRC8D, SBNO1, AKAP9, TIA1, P2RX6, GPR135, UHRF2, MSL2, RNF170, S100PBP, ZNF780B, DRC1, ATR, CCDC127, TYW1, ZNF274, FKTN, RGPD8, SCN9A, GARRE1,
PRKDC, MSH5, FNIP1, GTF2H2, LTB4R2, RUNDC3B, GDAP1, ZNF624, LTB4R, JKAMP, POLG2, PACC1, VEZT, SKIDA1, CRAMP1, ITPR2, EPHA4, UBR1, RGPD6, MTOR, ACHE, TMEM39A, PBRM1, ZNF805, ZNF10,
TSGA13, MAN1A2, NLGN2, RBBP6, CDK5R1, DMTF1, ZNF177, VIPAS39, PGAP2, HS2ST1, NAA40, TERF2, BOD1L1, ZNF566, REV1, KCNH4, UBQLN2, XPO4, ATP6AP2, CAPRIN2, THBS4, ELP1, CDK17, ZNF121, LMBR1L,
ZNF432, BLTP2, TP53BP1, NCOA3, LTN1, TMEM43, ATF6, NUP153, JARID2, CCNT1, CARF, ZNF585B, FOXJ3, FBXL20, LSM11, REPS1, FOXN2, DROSHA, NBAS, QRICH1, KLHL3, CCNL2, SFT2D3, CHIC1, SLC4A5,
ZNF549, SLIT1, ZNF207, ATP6V1B1, MMS19, GCN1, PIGG, TBP, NOTCH2, ZFP82, PTCD3, WDR35, SF3B3, IL12A, ALMS1, ASB16-AS1, PRMT3, JMJD1C, GEN1, STARD9, SEMA6A, TMEM237, C2CD2L, PDCD11, PHF8,
ZNF577, SLC5A3, CPSF7, MEX3B, RBM15, GATAD2B, ZNF451, ZNF8, YEATS2, TTYH2, SPICE1, ATP6V0A1, MED17, TMC7, ATP2A2, NUP98, ZNF84, SLC35B4, MDN1, HEATR1, AMH, USP10, SLFNL1, ATP7B, HERPUD2,
EYA3, ZNF606, SEC22A, YY1AP1, DOP1A, ZNF286A, SLC71A1, ZNF792, ATG2B, CNEP1R1, AMBRA1, CYP2U1, GIT2, MDM4, ZBED5, CLK2, TCTN1, MYH10, MYBL1, ZNF17, HEG1, CEP85, OSBPL11, UTS2B, EFHC1,
TBCK, SCAF8, SERTAD2, PPP1R12A, ZNF614, EEA1, KHDC1, ZNF548, LEMD3, RBM26, LAG3, TMEM168, ZNF442, TOGARAM1, ZNF345, ZNF384, DZIP3, CPSF6, OTUD6B, ZNF223, ATP6V0A2, TPR, NIBAN3, MAU2, ZNF100,
DOCK3, CDK12, BRWD1, CEP135, IL27RA, RNF182, ZBTB34, PPP2R2A, EXD2, ARHGEF33, ARMCX6, BPTF, SNX14, ATAD1, BCLAF3, DYNC1H1, TRAF6, RBM33, PPP4R1L, FLOT2, PTAR1, XRN1, RELT, SLC35G2, MCF2L2,
HUWE1, TPST2, MON2, EFCAB5, CAMK2G, SPAG9, RCOR3, PHLPP2, P3H1, DNAH11, ZNF589, ZNF256, ZNF200, ZNF273, SOS1, NR6A1, ZNF462, TIAM2, CCSAP, LEMD2, TENM4, TOP3B, DMXL2, ANO6, CCDC150,
TEX22, TAS2R14, CMTM1, TRIM33, HCN3, ZNF300, RANBP10, PPFIA4, CSAD, STPG2, COLQ, HMG20A, CAD, REM2, ARHGAP19, HELB, HINFP, GRINA, DLL3, SYNJ1, ABCA4, OVGP1, DHX35, LRRC37A3, XXYLT1,
SUN1, ZNF827, CEP170, TMEM131L, MRI1, TSPAN4, SPIN2A, DGKG, NPAT, ZNF436-AS1, BCAN, XRRA1, STAC, ULK4, BBS10, SLC11A2, ZNF229, ANKRD31, MTMR4, ATXN7, DLK2, EP400P1, SNX25, E2F3, ARGLU1,
WDR73, GJC1, PABIR3, SLC30A1, DUSP28, KMT2C, VWA3A, CASTOR2, RNF216, LMAN2L, SPAST, ZKSCAN8, CLEC18C, VMA21, DDX17, UTP20, IGF1R, CFAP43, WDR33, PRRT3

Gene set: Gastric
